1-acylglycerol-3-phosphate O-acyltransferase PNPLA3 messenger RNA (PNPLA3 mRNA)
Therapeutic Target Database, clinical trial target

Gene: PNPLA3
Synonyms: Acylglycerol transacylase (mRNA); Adiponutrin (mRNA); ADPN (mRNA); Calcium-independent phospholipase A2-epsilon (mRNA); iPLA2-epsilon (mRNA); Lysophosphatidic acid acyltransferase (mRNA); Patatin-like phospholipase domain-containing protein 3 (mRNA)
Class: mRNA target
EC number: EC 2.3.1.51; EC 3.1.1.3; EC 3.1.1.4
Function: Specifically catalyzes coenzyme A (CoA)-dependent acylation of 1-acyl-sn-glycerol 3-phosphate (2-lysophosphatidic acid/LPA) to generate phosphatidic acid (PA), an important metabolic intermediate and precursor for both triglycerides and glycerophospholipids. Does not esterify other lysophospholipids. Acyl donors are long chain (at least C16) fatty acyl-CoAs: arachidonoyl-CoA, linoleoyl-CoA, oleoyl-CoA and at a lesser extent palmitoyl-CoA (PubMed:22560221). Additionally possesses low triacylglycerol lipase and CoA-independent acylglycerol transacylase activities and thus may play a role in acyl-chain remodeling of triglycerides (PubMed:15364929, PubMed:20034933, PubMed:22560221). In vitro may express hydrolytic activity against glycerolipids triacylglycerol, diacylglycerol and monoacylglycerol, with a strong preference for oleic acid as the acyl moiety (PubMed:21878620). However, the triacylglycerol hydrolase activity is controversial and may be very low (PubMed:22560221). Possesses phospholipase A2 activity (PubMed:15364929). {ECO:0000269|PubMed:15364929, ECO:0000269|PubMed:20034933, ECO:0000269|PubMed:21878620, ECO:0000269|PubMed:22560221}.

Drugs by highest clinical status
Phase 2: ION839
Phase 1: AMG 609
